Organism: Caenorhabditis elegans
Source: Gene Ontology annotations
Aspect: biological process
Evidence codes: IEA electronic annotation

Genes annotated directly (2):
- prp-8 (Pre-mRNA-splicing factor 8 homolog): involved in, IEA
- snrp-200 (U5 small nuclear ribonucleoprotein 200 kDa helicase): involved in, IEA

Further genes annotated to more specific terms (4):
- isy-1 (Protein isy-1)
- prp-18 (Pre-mRNA-splicing factor 18)
- syf-1 (Pre-mRNA-splicing factor SYF1)
- yju-2 (Splicing factor YJU2)

GO term: spliceosomal conformational changes to generate catalytic conformation
Structural rearrangements of the spliceosome complex, containing RNA to be spliced, to generate a catalytic conformation.
Identifier: GO:0000393
Parent terms: is a protein-RNA complex assembly; part of mRNA splicing, via spliceosome
Child terms with annotated genes: generation of catalytic spliceosome for first transesterification step (2); generation of catalytic spliceosome for second transesterification step (2); spliceosome conformational change to release U4 (or U4atac) and U1 (or U11) (1)
